Organism: Rattus norvegicus
Source: Gene Ontology annotations
Aspect: biological process
Evidence codes: IEA electronic annotation; ISO sequence orthology

Genes annotated directly (4):
- Nodal (nodal growth differentiation factor): involved in, IEA
- Arid1a (AT-rich interaction domain 1A): acts upstream of or within, ISO
- Kif16b (kinesin family member 16B): involved in, ISO
- Atoh8 (atonal bHLH transcription factor 8): involved in, IEA; ISO

Further genes annotated to more specific terms (118):
Acvr1, Ahdc1, Apela, Armc5, Axin1, Bmp4, Bmp7, Bmpr1a, Bmpr2, Brd3, Cdc73, Chrd, Col11a1, Col12a1, Col4a2, Col6a1, Col7a1, Col8a1, Crb2, Ctnnb1, Ctr9, Dkk1, Dusp1, Dusp4, Dusp5,
Ecsit, Elf5, Eomes, Epb41l5, Epha2, Ets2, Etv2, Exoc4, Ext2, Eya1, Fgfr2, Fn1, Foxa2, Foxc1, Foxc2, Foxf1, Gata4, Gata6, Gpi, Hand1, Hmga2, Hnf1a, Hnf1b, Hoxa11, Hsbp1,
Htt, Inhba, Itga2, Itga3, Itga4, Itga5, Itga7, Itga8, Itgav, Itgb1, Itgb2, Itgb3, Itgb4, Itgb5, Kdm6a, Kdm6b, Lama3, Lamb1, Lamb3, Lef1, Leo1, Lhx1, Macf1, Mesp1, Mir145,
Mixl1, Mmp14, Mmp15, Mmp2, Mmp8, Mmp9, Msgn1, Nanog, Nf2, Nog, Nr4a3, Paf1, Pax2, Pofut2, Pou5f1, Prkaca, Prkar1a, Rtf1, Scx, Setd2, Six2, Smad1, Smad2, Smad3, Snai1,
Sox17, Sox2, Sox7, Srf, Taf10, Tal1, Tbx6, Tbxt, Tlx2, Tnrc6c, Twsg1, Txnrd1, Vtn, Wls, Wnt11, Wnt3, Wnt3a, Wnt5a

GO term: formation of primary germ layer
The formation of the ectoderm, mesoderm and endoderm during gastrulation.
Identifier: GO:0001704
Parent terms: is a anatomical structure formation involved in morphogenesis; part of gastrulation
Child terms with annotated genes: ectoderm formation (5); endoderm formation (52); mesoderm formation (73); cell fate commitment involved in formation of primary germ layer (24)
